Strabismus
Homo sapiens, Harmonizome dataset DisGeNET Gene-Disease Associations

Link: https://www.disgenet.org/browser/0/1/0/C0038379
Set type: disease
Association: gene-disease associations curated from genetic association studies
Measurement: genetic association by data aggregation from genome-wide association and other genetic association studies

Genes (713):
SCN2A, ARX, MED25, DISP1, HYLS1, TBL2, BRCA2, SMARCB1, BCAP31, CRLF1, NDUFB11, SLC9A6, CPLX1, USP9X, CDK13, SMC1A, TTI2, ATM, BCHE, NDUFAF2, ATP6V1A, MKS1, WDR26, WNT5A, PET100,
PEX19, PDE6G, RPGRIP1L, DHCR24, NSD1, AP4S1, SHROOM4, ALDH5A1, EZH2, GNB3, DLL4, INPP5K, ROR2, NODAL, FOXG1, BBS1, GMPPB, KMT2A, COL25A1, NDUFAF3, TOR1A, CAMK2A, DKC1, PPM1D, TYRP1,
TBX15, PIGT, MDH2, TYR, DGUOK, HOXA13, NELFA, DEAF1, ASCL1, RAI1, PEX3, AP4B1, DMBX1, XRCC2, CEP41, FGD1, TMEM231, CRIPTO, NDP, SARDH, CLDN19, SCAMP4, PRKAR1A, ARL13B, ERG,
ORC1, DHX30, DVL3, SYT1, TBX4, PPP2R5D, CYB5R3, POMGNT1, OPHN1, TMCO1, KDM6A, LYST, EXOSC3, PUS3, TGIF1, GRIN1, DVL1, NUBPL, FANCG, CLDN16, LIPT1, REV3L, RRAS, OSGEP, AP4E1,
MTFMT, TMEM138, MED13L, APC2, ERF, PUF60, SLC19A3, GFPT1, MAP2K1, CACNA1F, PEX11B, TRIP12, NRAS, ECEL1, RHO, ATR, RET, GBA1, SHC3, MAGEL2, PTEN, LPAR6, EHMT1, HIRA, TWIST1,
PLPBP, CA8, MPP4, OCA2, FGF14, FCSK, RAD51C, MTOR, FBN1, EOGT, LIMK1, CASK, CNTNAP2, SOS1, BCS1L, PRMT7, POLR1D, ERCC8, FGF3, PORCN, FOXC1, SOX4, MAPK8IP3, POU3F4, HRAS,
ERMARD, FGF8, NDUFAF5, HPS6, EVC, OPA1, PRSS12, PCDH19, GDF5, VPS13B, HERC2, HSPG2, CEP120, PEX2, SDHA, SLC25A4, YAP1, CYP1B1, ARVCF, ALX3, ERCC6, SHOC2, ZC4H2, FLII, ATP8A2,
LIG4, GGCX, CC2D2A, COL11A2, MPDZ, GATA4, BRAF, MT-ND1, RAP1B, MYO5A, ABCC8, MED12, NHS, ERCC3, CABP4, MECP2, COL11A1, EXT2, KCNAB2, GP1BB, AMMECR1, DYNC1H1, TACO1, PBX1, PPP1R13L,
GJB6, DPF2, VAMP1, HUWE1, AP1S2, FBXL3, ALG6, TCF12, LETM1, PYCR1, CAMTA1, SLC2A10, PHOX2B, ADAT3, MFRP, AXL, SALL4, MEF2C, VANGL1, SHANK3, CTCF, EVC2, TSPAN10, DHCR7, PEX13,
VIP, CEP104, ATP6V0A2, ALDH7A1, UFD1, CCDC28B, TRIP11, TGFBI, CDC45, NONO, KIF14, KANSL1, ARID1B, SYNE1, GRIA4, PEX6, LARP7, CHD7, PURA, GAS1, CACNA1B, RBPJ, CACNA2D4, PLA2G6, FBXO11,
ZNF423, GTF2I, PACS2, UBE2A, FANCC, PEX14, KDM5B, CLCN4, SLC39A8, ZIC1, CPAP, RSRC2, UBE3A, HNRNPU, TLK2, RREB1, ARHGAP31, RAD21, NSD2, HOOK2, ELN, FRMD4A, TRIM37, VPS11, GK,
TMEM67, ACOX1, COQ8A, PIEZO2, GLRX5, FRMPD4, GNAQ, FKTN, GTF2IRD1, PRSS56, DOCK6, RNH1, ARNT2, POGZ, TAF1, TUBGCP6, CPLANE1, KIF21A, PITX2, TCTN1, NAXE, ACSL4, MCOLN1, NDUFB10, KCNA1,
BCL11A, KCNE5, SGPL1, NHLRC2, DACT1, PIGP, GPR179, PTCH2, EIF2S3, CHD3, LAMA1, XPC, COMT, FARS2, CTDP1, FMR1, SEC24C, SLC12A6, TWIST2, RERE, PEX26, JMJD1C, ERCC4, FA2H, YME1L1,
NDUFA6, LEMD3, SMARCE1, KRT71, SATB2, RAF1, MCTP2, SETD5, B9D1, SETD2, SPART, NOG, RAP1A, ALX4, RSPRY1, CDH11, NR2F1, DNM1L, NDUFV1, KATNIP, KMT2D, GNAO1, GATAD2B, ABCB7, THOC2,
NFIX, H3-3A, AGTPBP1, NDUFS7, KRT74, RECQL4, CHRNE, RPS6KA3, PQBP1, SIK1, PNPLA6, OCRL, KAT6B, SHH, DMPK, YARS2, GLI1, AUTS2, UBE2T, ERLIN2, POMT1, ALG11, ZDHHC9, NDUFAF4, FOXRED1,
UBE3B, POMT2, FANCM, CDC42, PLK4, CACNA1A, UBR1, GNAS, SMC3, TCTN2, USP7, SLC9A7, NDUFV2, MYH3, NDUFA2, QARS1, TFAP2A, ACTL6B, NDUFS4, GNB1, B3GALNT2, ARHGEF2, LONP1, LRPPRC, PSG9,
KRAS, HSPD1, HHAT, CCDC174, MCM3AP, GRK1, MAB21L1, SPECC1L, SOX2, BRCA1, PEX16, SH2B1, WDR73, LARGE1, PEX5, CHRNG, UNC80, PNKP, SIN3A, NDUFA12, ACO2, PHIP, WAC, SUCLA2, RNF135,
AKT1, SIL1, DDHD2, SLC25A22, TMEM216, NDUFAF1, NPLOC4, CDCA7, GPR143, FGFRL1, ANKRD11, IQSEC2, KRT25, KAT6A, MT-ND2, NKX6-2, BLTP1, SLC6A19, NEUROD2, L2HGDH, SKI, TSHR, NALCN, WDR81, NUP133,
FZD2, ARID1A, NDUFS8, COX15, CDH3, DDB2, FANCA, TBC1D24, ASXL1, CDKL5, KIAA0586, ARID2, ADPRS, DYNC2LI1, FLI1, GJC2, BAZ1B, PTCH1, ZEB2, RNF111, TCF20, NDUFAF6, DLL1, DHODH, ALDH18A1,
HESX1, FANCF, IFIH1, TMEM98, ERCC5, NDUFS6, INPP5E, NDUFA13, SPTBN2, SLC2A1, IFT54, KDM5C, PMM2, ZBTB16, NDUFA10, BEST1, CTNNB1, ATP13A2, AP3B1, TUBB3, FLNA, NIPBL, YY1, ALG3, FGFR3,
OTX2, MTRFR, VLDLR, CHAT, LRIT3, PAX3, LIPH, COL18A1, GDF1, MAP3K7, CHRNA7, XPA, RAB11B, SSR4, HPS5, COG5, SETX, FGFR2, ATP6V1E1, NDUFS3, CRYBB1, KIF7, TCOF1, SOX5, RASA2,
SEMA3E, GLI2, BRIP1, NEDD4L, NCAPG2, NRXN1, SRCAP, SAG, NYX, FANCB, HIBCH, PACS1, SIM1, RIT1, TRIO, FIBP, DPM1, CACNA2D2, UBA1, STRADA, CLP1, TCF4, NDUFA11, RFT1, MLXIPL,
BRPF1, FOXL2, SOS2, CACNA1G, RPS19, MPDU1, ABHD5, MT-ND3, DDOST, GJA1, NSDHL, GABRD, SLC25A24, PIK3R5, CTBP1, HACE1, COLEC11, A2ML1, NDUFA1, EBF3, ARMC9, CLIP2, SLC35A2, OPN1LW, ANTXR1,
DLG3, NDUFS1, FOXC2, SNX27, MAD2L2, SOX11, TUBB2B, ATP2B3, AGK, RAB39B, PHF21A, IGF1R, ERCC2, BPTF, SALL1, IKBKG, ADGRG1, FRMD7, CHN1, GMNN, NDUFB9, MAB21L2, COXFA4, SON, FOXE3,
TRAPPC11, SOX3, VPS4B, FANCI, MC1R, FANCD2, FANCL, DPM2, TRIM8, HOXB1, CEP290, SLC13A5, ELOVL4, JAG1, SLC45A2, GNAT1, TRPM1, TBX1, CD96, PLXND1, POMK, NOTCH1, KLHL7, HSD17B4, SLX4,
CSPP1, PIBF1, TRAPPC6B, TMEM94, PAX6, MACF1, PIGL, ZIC2, PIGY, MAFB, PEX10, NEB, SURF1, NSUN2, RFWD3, MRAS, CHAMP1, PAH, NDUFB3, HDAC8, AHI1, FOXP1, OSCAR, MAP2K2, ECHS1,
AP3D1, SNIP1, SCN4A, RAD51, FOXH1, NXN, TMEM126B, CAMK2B, CRYAA, TREX1, NGLY1, VANGL2, LBR, NDUFS2, SMAD4, STXBP1, AP4M1, PIGQ, MAST1, NAGA, LAMB2, KIF15, L1CAM, PDHA1, GALC,
CHST14, NPHP1, PLXNA2, FGFR1, PHOX2A, PDE6B, TIMMDC1, MITF, PEX1, NDUFA9, FKRP, SUFU, SMARCA4, LZTR1, PROKR2, PRDM16, ARL3, TFAP2B, MID2, PAX2, SMARCC2, GRM6, FANCE, PTPN11, PEX12,
ASXL3, RFC2, TMEM237, POLR1C, H1-4, CDON, TUBGCP4, SLC24A1, ADSL, COX10, ADNP, PALB2, SIX3
